Organism: Bos taurus
Source: Gene Ontology annotations
Aspect: biological process
Evidence codes: IEA electronic annotation

Genes annotated directly (1):
- NBDY (negative regulator of P-body association): involved in, IEA

GO term: negative regulation of cytoplasmic mRNA processing body assembly
Any process that decreases the rate, frequency, or extent of the aggregation, arrangement and bonding together of proteins and RNA molecules to form a cytoplasmic mRNA processing body.
Identifier: GO:0010607
Parent terms: is a regulation of cytoplasmic mRNA processing body assembly; is a negative regulation of organelle assembly
Regulates: negatively regulates P-body assembly
